Signature: Uterine_Klopp07_20genes
Species: Homo sapiens
Database: GeneSigDB
Description: Table 6. Genes from pretreatment samples with significantly higher expression in patients with no evidence of disease (NED) compared with those with recurrent disease* * Genes were identified with false discovery rate of 5%.
Tissue: Uterine
Study organism: Human
Platform: Custom Oligo Array
Source paper: PMID 18406887, Table61

Genes (19):
- ATP6V1D (ATPase H+ transporting V1 subunit D)
- BAP1 (BRCA1 associated deubiquitinase 1)
- C19orf33 (chromosome 19 open reading frame 33)
- CABIN1 (calcineurin binding protein 1)
- CCNDBP1 (cyclin D1 binding protein 1)
- CYB5R1 (cytochrome b5 reductase 1)
- DLG1 (discs large MAGUK scaffold protein 1)
- DSTN (destrin, actin depolymerizing factor)
- ELF1 (E74 like ETS transcription factor 1)
- ICAM5 (intercellular adhesion molecule 5)
- IGF2 (insulin like growth factor 2)
- IRF2BPL (interferon regulatory factor 2 binding protein like)
- LMNA (lamin A/C)
- PLIN3 (perilipin 3)
- RAB3GAP1 (RAB3 GTPase activating protein catalytic subunit 1)
- RHOD (ras homolog family member D)
- RPL36AL (ribosomal protein L36a like)
- SSH3 (slingshot protein phosphatase 3)
- TMEM160 (transmembrane protein 160)
